# Brown-Vialetto-Van Laere syndrome 2

Organism: Homo sapiens
Source: Alliance of Genome Resources disease annotations
Evidence codes: IAGP association of genotype and phenotype

A Brown-Vialetto-Van Laere syndrome that is characterized by early childhood onset of sensorineural deafness, bulbar dysfunction, and severe diffuse muscle weakness and wasting of the upper and lower limbs and axial muscles, resulting in respiratory insufficiency and that has material basis in homozygous or compound heterozygous mutation in the SLC52A2 gene on chromosome 8q24.

Associated genes (1):
- SLC52A2 (solute carrier family 52 member 2): implicated, IAGP

Identifier: DOID:0080786
Synonyms: BVVLS2; riboflavin transporter deficiency, type 2; RTD2; SCABD2; spinocerebellar ataxia with blindness and deafness 2
Parent terms: is a Brown-Vialetto-Van Laere syndrome; is a autosomal recessive disease
